Organism: Homo sapiens
Source: Harmonizome
Sets of proteins targeted by drugs by data aggregation

NEUROMEDIN B (1-30) (HUMAN): NMBR, GRPR
FOLATE RECEPTOR-TARGETED VINCA ALKALOID EC0489: FOLR1
DIPHENYLAMINE-2-CARBOXYLIC ACID: CLCN2, LCK, EHMT2
BTI-410: REG3A
PKR INHIBITOR: EIF2AK2
ALLYLESTRENOL: PGR, ESR2, ESR1
ONO-AE1-329: PTGER4
PHENIRAMINE: HRH1
[125I]-BDZ2: CCKBR
LYS[Z(NO2)]-VAL: SLC15A2, SLC15A1
TYRPHOSTIN A25: PRL, PIK3CG
BOLDINE: HIF1A, HSD17B10, CYP1A2, CYP2D6
  An isoquinoline alkaloid that has formula C19H21NO4. (Chemical Entities of Biological Interest Ontology, CHEBI_3148)
[D-PRO4,D-TRP7,9,10]SUBSTANCE P (4-11): GRPR
TRAM-34: KCNN4
  An organochlorine compound that has formula C22H17ClN2. (Chemical Entities of Biological Interest Ontology, CHEBI_34990)
C-MET INHIBITOR AMG 208: MET
INFLUENZA A VIRUS, INACTIVATED NEURAMINIDASE: XK
TRANYLCYPROMINE SULFATE: MAOB, MAOA
COMPOUND 19 [PMID: 18800762]: GGPS1
FROVATRIPTAN: HTR1D, HTR1B, HTR1A
MK-7145: KCNJ1, KCNH2
COMPOUND 7D [PMID: 29672049]: FLT3
MNI-136: GRM2
FURIN INHIBITOR PEPTIDE: PCSK4, PCSK7, PCSK5, PCSK6, FURIN
COMPOUND 1 [PMID: 40415551]: CTSB, CTSL
HMG-COA REDUCTASE INHIBITOR: LDLR, IL6, HMGCR, MAPK14
HYDRAZINE: CYP1A2
  An azane that has formula H4N2. (Chemical Entities of Biological Interest Ontology, CHEBI_15571)
FTI 276: FNTB, VDR
TACROLIMUS: FKBP1A
[125I]BOP: TBXA2R
AUTOLOGOUS CCR4-CD30CAR-CD28-CD3ZETA-EXPRESSING T-LYMPHOCYTES: CCR4, TNFRSF8

Collection: DGIdb Drug Targets 2026
